Relations of Homo sapiens TP53TG3B in curated interaction databases, through Pathway Commons

TP53TG3B interacts with LRRK2 (IntAct) [PMID 24947832].